Organism: Homo sapiens
Source: DSigDB
Evidence: PubChem bioassay activity

Targets (2):
- TDP1 (tyrosyl-DNA phosphodiesterase 1): Potency 11.5821 uM
- TRHR (thyrotropin releasing hormone receptor)

Compound: monocrotaline
